NRBP1 (Homo sapiens): relations recorded in curated interaction databases

NRBP1 interacts with ABHD17B (BioGRID) [PMID 33961781]; ACACA (BioGRID) [PMID 35831314]; ACOT9 (BioGRID) [PMID 33961781]; ADAM19 (BioGRID) [PMID 33961781]; ADRM1 (BioGRID) [PMID 35831314]; ARFGEF1 (BioGRID) [PMID 35831314]; ATP5MK (IntAct/BioGRID) [PMID 32707033]; BBS7 (BioGRID) [PMID 33961781]; BPGM (IntAct/BioGRID) [PMID 26186194, 28514442, 33961781]; BTG3 (IntAct) [PMID 35914814]; C1QL3 (BioGRID) [PMID 33961781]; C2orf50 (IntAct/BioGRID) [PMID 32296183]; CA10 (IntAct/BioGRID) [PMID 26186194, 28514442, 33961781]; CANX (IntAct/BioGRID) [PMID 32707033]; CAPZB (BioGRID) [PMID 35271311]; CCAR2 (BioGRID) [PMID 35831314]; CCNF (BioGRID) [PMID 36114006]; CD2AP (BioGRID) [PMID 22863883]; CDKN1A (IntAct/BioGRID) [PMID 21900206]; COPS5 (BioGRID) [PMID 17052710]; CSNK2B (IntAct/BioGRID) [PMID 21900206]; CTBP2 (BioGRID) [PMID 30585266]; CTPS1 (BioGRID) [PMID 35831314]; CUL2 (BioGRID) [PMID 32160551]; CUL4A (BioGRID) [PMID 30945288, 32160551].
NRBP1 interacts with DDB1 (BioGRID) [PMID 32160551]; DDX19B (BioGRID) [PMID 33961781]; DHX15 (BioGRID) [PMID 35831314]; DNA2 (IntAct/BioGRID) [PMID 28514442, 33961781]; DNAJB4 (BioGRID) [PMID 33957083]; DSE (BioGRID) [PMID 33961781]; DUSP19 (BioGRID) [PMID 28675297]; DYNLT1 (BioGRID) [PMID 26638075]; EIF3B (BioGRID) [PMID 35831314]; EIF4G1 (BioGRID) [PMID 35831314]; ELOB (IntAct/BioGRID) [PMID 18187417, 31253590, 32160551, 32707033, 33961781, 35271311]; ELOC (IntAct/BioGRID) [PMID 18187417, 32707033, 33961781, 35271311]; ELP2 (BioGRID) [PMID 22863883]; FAM117B (IntAct/BioGRID) [PMID 28514442, 33961781]; FMN2 (BioGRID) [PMID 33961781]; GADD45A (IntAct/BioGRID) [PMID 21900206]; GART (IntAct/BioGRID) [PMID 32707033]; GNS (BioGRID) [PMID 35831314]; GSK3B (IntAct/BioGRID) [PMID 21900206]; HARS2 (BioGRID) [PMID 33961781]; HAT1 (BioGRID) [PMID 35831314]; HSPA8 (BioGRID) [PMID 33961781]; HSPH1 (BioGRID) [PMID 35831314]; HTT (IntAct/BioGRID) [PMID 25959826]; ITM2B (BioGRID) [PMID 32160551].
NRBP1 interacts with ITM2C (BioGRID) [PMID 32160551]; KIAA1586 (BioGRID) [PMID 33961781]; KIF2A (BioGRID) [PMID 35831314]; KIF5B (BioGRID) [PMID 35831314]; KLC1 (BioGRID) [PMID 35831314]; KLK9 (BioGRID) [PMID 33961781]; LANCL1 (BioGRID) [PMID 33961781]; LARP1 (BioGRID) [PMID 35831314]; LENG8 (BioGRID) [PMID 33961781]; LHX4 (BioGRID) [PMID 33961781]; LIMA1 (BioGRID) [PMID 35831314]; LRBA (BioGRID) [PMID 35831314]; LRIF1 (BioGRID/HPRD) [PMID 16169070]; LRPPRC (BioGRID) [PMID 35831314]; MAP2K2 (BioGRID) [PMID 33961781]; MAPT (IntAct) [PMID 35063084]; MLF1 (BioGRID/HPRD) [PMID 12176995, 33961781]; MYH9 (BioGRID) [PMID 35831314]; NME3 (BioGRID) [PMID 33961781]; NRBP2 (IntAct/BioGRID) [PMID 32707033, 33961781]; PDPK1 (BioGRID) [PMID 33961781]; PLXDC2 (BioGRID) [PMID 33961781]; PPP1CB (BioGRID) [PMID 35831314]; PPP1CC (IntAct/BioGRID) [PMID 21382349]; PPP2CB (BioGRID) [PMID 35831314].
NRBP1 interacts with PPP2R1A (BioGRID) [PMID 35831314]; PRKACA (BioGRID) [PMID 33957083]; PRKN (BioGRID) [PMID 35509820]; PSMD1 (BioGRID) [PMID 35831314]; PSMD11 (BioGRID) [PMID 35831314]; PSMD3 (BioGRID) [PMID 33961781]; PURA (BioGRID) [PMID 35831314]; RAC3 (IntAct/HPRD) [PMID 11956649]; RBM25 (BioGRID) [PMID 35271311]; RCN1 (IntAct/BioGRID) [PMID 32707033]; RIBC2 (IntAct/BioGRID/HPRD) [PMID 16189514]; RIF1 (IntAct) [PMID 16169070]; RIGI (BioGRID) [PMID 32513696]; RNH1 (BioGRID) [PMID 35831314]; RPAP3 (BioGRID) [PMID 35831314]; RPE (BioGRID) [PMID 26344197]; SART3 (BioGRID) [PMID 22863883]; SAT2 (BioGRID) [PMID 33961781]; SFN (BioGRID) [PMID 35831314]; SKP1 (BioGRID) [PMID 35831314]; SLC25A15 (BioGRID) [PMID 33961781]; SLK (BioGRID) [PMID 35831314]; SNX1 (BioGRID) [PMID 33961781]; SNX2 (BioGRID) [PMID 33961781]; SNX31 (IntAct/BioGRID) [PMID 32296183].
NRBP1 interacts with SNX6 (BioGRID) [PMID 33961781]; SORBS3 (IntAct/BioGRID) [PMID 32296183]; SPANXN2 (BioGRID) [PMID 33961781]; SS18L2 (IntAct) [PMID 35016035]; SSR1 (IntAct/BioGRID) [PMID 32707033]; ST13 (BioGRID) [PMID 35831314]; TAF1 (BIND) [PMID 12808131]; TAF6 (BioGRID) [PMID 35831314]; TBC1D4 (BioGRID) [PMID 33961781]; TCTE1 (IntAct) [PMID 26638075]; TGM2 (BioGRID) [PMID 35831314]; TIAM1 (IntAct) [PMID 35914814]; TK1 (IntAct/BioGRID) [PMID 21900206]; TRIM16 (BioGRID) [PMID 35831314]; TRIM67 (BioGRID) [PMID 36215168]; TSC22D1 (IntAct/BioGRID) [PMID 17353931, 32160551, 32707033, 33961781, 35271311]; TSC22D2 (IntAct/BioGRID) [PMID 27337956, 32160551, 32707033, 33961781, 35271311]; TSC22D3 (IntAct/BioGRID) [PMID 28514442, 32160551, 32707033, 33961781, 35271311]; TSC22D4 (IntAct/BioGRID/HPRD) [PMID 16189514, 21516116, 25416956, 26186194, 28514442, 31515488 and 4 more]; TSEN15 (BioGRID) [PMID 33961781]; TTF2 (BioGRID) [PMID 33961781]; UBA2 (BioGRID) [PMID 35831314]; UBE3A (BioGRID) [PMID 35831314]; VIRMA (BioGRID) [PMID 29507755]; YWHAB (BioGRID) [PMID 35831314].
NRBP1 interacts with YWHAG (BioGRID) [PMID 35831314]; YWHAQ (BioGRID) [PMID 35831314]; ZRANB1 (BioGRID) [PMID 35944360].